GO term: beta-glucosidase activity
Species: Arabidopsis thaliana
Database: Gene Ontology annotations
Description: Catalysis of the hydrolysis of terminal, non-reducing beta-D-glucose residues with release of beta-D-glucose.
Identifier: GO:0008422
Synonyms: beta-D-glucosidase activity; beta-glucoside glucohydrolase activity
Parent terms: is a glucosidase activity
Child terms with annotated genes: glucan exo-1,3-beta-glucosidase activity (2); glucan endo-1,3-beta-D-glucosidase activity (53); amygdalin beta-glucosidase activity (1); coniferin beta-glucosidase activity (5); abscisic acid glucose ester beta-glucosidase activity (1); cellobiose glucosidase activity (2); 4-methylumbelliferyl-beta-D-glucopyranoside beta-glucosidase activity (1); esculin beta-glucosidase activity (1); beta-gentiobiose beta-glucosidase activity (1)
Aspect: molecular function
Evidence codes: EXP inferred from experiment; IBA biological aspect of ancestor; IDA direct assay; IEA electronic annotation; IMP mutant phenotype; ISS sequence or structural similarity

Genes annotated directly (18):
- AT5G04885 (Glycosyl hydrolase family protein): enables, IDA PMID:27956490; IBA
- AT5G20940 (Glycosyl hydrolase family protein): enables, IEA
- AT5G20950 (Glycosyl hydrolase family protein): enables, IDA PMID:27956490; IBA
- BGLU15 (beta glucosidase 15): enables, IDA; EXP PMID:25468534; IEA; IBA
- BGLU18 (beta glucosidase 18): enables, IMP PMID:16990135; IBA
- BGLU21 (Glycosyl hydrolase superfamily protein): enables, IDA PMID:19965874; IEA; IBA
- BGLU22 (Glycosyl hydrolase superfamily protein): enables, IDA PMID:19965874; IEA; IBA
- BGLU34 (beta glucosidase 34): enables, IDA PMID:19703694; IEA; IBA
- BGLU35 (beta glucosidase 35): enables, IDA PMID:19703694; IEA; IBA
- BGLU42 (beta glucosidase 42): enables, EXP PMID:34965581; IEA; IBA
- BGLU44 (B-S glucosidase 44): enables, IDA PMID:15604686; IEA; IBA
- BGLU45 (beta-glucosidase 45): enables, IDA PMID:16814332; IEA; IBA
- BGLU46 (beta glucosidase 46): enables, IDA PMID:16814332; IEA; IBA
- CHIA (chitinase A): enables, IDA PMID:24957336
- PEN2: enables, EXP PMID:19095900; IEA; IBA
- PYK10 (Glycosyl hydrolase superfamily protein): enables, IDA PMID:18467340; IDA PMID:19965874; IEA; IBA
- SFR2 (Glycosyl hydrolase superfamily protein): enables, IDA PMID:15258268
- TGG1 (thioglucoside glucohydrolase 1): enables, IDA PMID:19703694; IEA; IBA

Genes annotated directly: enables, IEA; ISS; IBA (30):
BGLU9, BGLU4, ATA27, BGLU17, BGLU11, BGLU40, BGLU13, BGLU6, BGLU7, BGLU3, BGLU29, BGLU28, BGLU41, BGLU43, BGLU5, BGLU16, BGLU8, BGLU47, BGLU14, BGLU32, BGLU24, BGLU2, BGLU31, BGLU10, BGLU27,
BGLU12, DIN2, BGLU1, BGLU33, BGLU19

Genes annotated directly: enables, IBA (10):
AT1G33700 AT3G47010 AT3G47040 AT3G47050 AT3G62710 AT4G10060 BGLU25 BGLU36 TGG2 TGG3

Further genes annotated to more specific terms (53):
- BG5 (beta-1,3-glucanase 5)
- AT3G61810 (Glycosyl hydrolase family 17 protein)
- AT2G01630 (O-Glycosyl hydrolases family 17 protein)
- AT1G32860 (Glycosyl hydrolase superfamily protein)
- BG1 (beta-1,3-glucanase 1)
- BGL2 (beta-1,3-glucanase 2)
- BETAG4 (beta-1,3-glucanase 4)
- AT1G66250 (O-Glycosyl hydrolases family 17 protein)
- MEE48 (O-Glycosyl hydrolases family 17 protein)
- AT3G07320 (O-Glycosyl hydrolases family 17 protein)
- AT1G77790 (Glycosyl hydrolase superfamily protein)
- AT3G46570 (Glycosyl hydrolase superfamily protein)
- BG_PPAP (beta-1,3-glucanase)
- AT4G29360 (O-Glycosyl hydrolases family 17 protein)
- AT5G20870 (O-Glycosyl hydrolases family 17 protein)
- AT2G16230 (O-Glycosyl hydrolases family 17 protein)
- AT4G26830 (O-Glycosyl hydrolases family 17 protein)
- AT3G23770 (O-Glycosyl hydrolases family 17 protein)
- AT5G15870 (glycosyl hydrolase family 81 protein)
- AT4G31140 (O-Glycosyl hydrolases family 17 protein)
- AT5G64790 (O-Glycosyl hydrolases family 17 protein)
- AT4G17180 (O-Glycosyl hydrolases family 17 protein)
- AT2G39640 (glycosyl hydrolase family 17 protein)
- AT1G64760 (O-Glycosyl hydrolases family 17 protein)
- AT5G24318 (O-Glycosyl hydrolases family 17 protein)
- AT2G26600 (Glycosyl hydrolase superfamily protein)
- AT3G55780 (Glycosyl hydrolase superfamily protein)
- AT5G42720 (Glycosyl hydrolase family 17 protein)
- AT5G58090 (O-Glycosyl hydrolases family 17 protein)
- AT4G16260 (Glycosyl hydrolase superfamily protein)
- AT5G58480 (O-Glycosyl hydrolases family 17 protein)
- AT1G11820 (O-Glycosyl hydrolases family 17 protein)
- AT1G30080 (Glycosyl hydrolase superfamily protein)
- AT1G18310 (glycosyl hydrolase family 81 protein)
- AT3G24330 (O-Glycosyl hydrolases family 17 protein)
- AT3G04010 (O-Glycosyl hydrolases family 17 protein)
- AT3G13560 (O-Glycosyl hydrolases family 17 protein)
- AT3G55430 (O-Glycosyl hydrolases family 17 protein)
- AT1G33220 (Glycosyl hydrolase superfamily protein)
- AT2G05790 (O-Glycosyl hydrolases family 17 protein)
- BG3 (beta-1,3-glucanase 3)
- AT1G77780 (Glycosyl hydrolase superfamily protein)
- AT4G18340 (Glycosyl hydrolase superfamily protein)
- AT5G18220 (O-Glycosyl hydrolases family 17 protein)
- AT3G15800 (Glycosyl hydrolase superfamily protein)
- AT2G27500 (Glycosyl hydrolase superfamily protein)
- AT5G67460 (O-Glycosyl hydrolases family 17 protein)
- AT4G34480 (O-Glycosyl hydrolases family 17 protein)
- AT5G20390 (Glycosyl hydrolase superfamily protein)
- AT5G20560 (Glycosyl hydrolase superfamily protein)
- AT5G56590 (O-Glycosyl hydrolases family 17 protein)
- AT5G55180 (O-Glycosyl hydrolases family 17 protein)
- AT2G19440 (O-Glycosyl hydrolases family 17 protein)
